Organism: Rattus norvegicus
Source: Gene Ontology annotations
Aspect: biological process
Evidence codes: ISS sequence or structural similarity

Genes annotated directly (1):
- Atp2a1 (ATPase sarcoplasmic/endoplasmic reticulum Ca2+ transporting 1): involved in, ISS

GO term: positive regulation of ATPase-coupled calcium transmembrane transporter activity
Any process that activates or increases the frequency, rate or extent of an ATPase-coupled calcium transmembrane transporter activity.
Identifier: GO:1901896
Synonyms: activation of ATP phosphohydrolase (Ca2+-transporting); activation of Ca(2+)-transporting ATPase activity; activation of Ca2+-pumping ATPase activity; activation of Ca2+-transporting ATPase activity; activation of calcium transporting ATPase activity; positive regulation of ATP phosphohydrolase (Ca2+-transporting)
Parent terms: is a positive regulation of ion transmembrane transporter activity; is a positive regulation of ATP-dependent activity; is a regulation of ATPase-coupled calcium transmembrane transporter activity
